# adherens junction assembly

Organism: Rattus norvegicus
Source: Gene Ontology annotations
Aspect: biological process
Evidence codes: IBA biological aspect of ancestor; IEA electronic annotation; IEP expression pattern; ISO sequence orthology; ISS sequence or structural similarity

The aggregation, arrangement and bonding together of a set of components to form an adherens junction. An adherens junction is a cell-cell junction composed of the epithelial cadherin-catenin complex at which the cytoplasmic face of the plasma membrane is attached to actin filaments.

Genes annotated directly (8):
- Clmp (CXADR like cell adhesion molecule): acts upstream of or within, ISO
- Ctnnb1 (catenin beta 1): involved in, ISS; ISO
- Dsg3 (desmoglein 3): involved in, IEA; ISO
- Fer (FER tyrosine kinase): involved in, IEP PMID:12700184
- Pak2 (p21 (RAC1) activated kinase 2): involved in, IEA; ISO
- Ramp2 (receptor activity modifying protein 2): involved in, ISS; ISO
- Tbcd (tubulin folding cofactor D): involved in, IBA
- Zfp703 (zinc finger protein 703): involved in, IEA; ISO

Genes annotated directly: involved in, ISO (5):
Actb, Hipk1, Jam3, Smad7, Vcl

Further genes annotated to more specific terms (2):
Abi2, Dlg5

Identifier: GO:0034333
Synonyms: adherens junction formation
Parent terms: is a cell-cell junction assembly; is a adherens junction organization
Child terms with annotated genes: zonula adherens assembly (2)
